Ruminococcus flavefaciens: curated Gene Ontology annotations
Source: UniProt-GOA
Evidence codes: EXP inferred from experiment; IPI physical interaction; ISS sequence or structural similarity

extracellular region (cellular component, GO:0005576)
- FlvA1.B (Lantibiotic Flvalpha.b): located in, ISS
- FlvA1.C (Lantibiotic Flvalpha.c): located in, ISS
- FlvA1.D (Lantibiotic Flvalpha.d): located in, ISS

acetylxylan esterase activity (molecular function, GO:0046555)
- cesA (Multidomain esterase): enables, EXP PMID:10846217

protein binding (molecular function, GO:0005515)
- W5IDC3 (Autonomous cohesin): enables, IPI with UniProtKB:A0AEF5 PMID:25896019
- scaA (ScaA cellulosomal scaffoldin protein): enables, IPI with UniProtKB:Q9AE52 PMID:23195689
- scaB (Cohesin domain-containing protein): enables, IPI with UniProtKB:Q9AE53 PMID:23195689
- cttA (Cellulose-binding protein CttA N-terminal domain-containing protein): enables, IPI with UniProtKB:W5IDC3 PMID:25896019
